Relations of Homo sapiens ZNF431 in curated interaction databases, through Pathway Commons

ZNF431 interacts with ANOS1 (BioGRID) [PMID 33961781]; ANXA7 (IntAct/BioGRID) [PMID 21900206]; APP (IntAct/BioGRID) [PMID 28514442, 33961781]; CDKN1A (IntAct/BioGRID) [PMID 21900206]; CDX1 (IntAct/BioGRID) [PMID 28514442, 33961781]; CIT (BioGRID) [PMID 31586073]; ICAM3 (IntAct/BioGRID) [PMID 28514442, 33961781]; LTBP2 (BioGRID) [PMID 33961781]; NOP2 (BioGRID) [PMID 33961781]; NOTCH2 (BioGRID) [PMID 33961781]; POLR2F (BioGRID) [PMID 33961781]; RPL13A (BioGRID) [PMID 33961781]; RPL27A (BioGRID) [PMID 33961781]; SMN1 (IntAct/BioGRID) [PMID 21900206]; SMN2 (IntAct/BioGRID) [PMID 21900206]; SPANXN2 (BioGRID) [PMID 33961781]; TK1 (IntAct/BioGRID) [PMID 21900206]; TRIM55 (IntAct/BioGRID) [PMID 31391242]; TRIM63 (IntAct/BioGRID) [PMID 31391242]; TYRP1 (IntAct/BioGRID) [PMID 28514442, 33961781]; VIRMA (BioGRID) [PMID 29507755]; ZNF512 (IntAct/BioGRID) [PMID 28514442, 33961781].